# amide biosynthetic process (GO:0043604)

Organism: Saccharomyces cerevisiae
Source: YeastEnrichr library GO Biological Process 2018
Set type: genes annotated to a Gene Ontology biological process

Genes (32):
ARG1 ASN1 ASN2 BIO2 BIO3 BIO4 BIO5 CPA1 CPA2 ECM31 FAU1 FMS1 FOL2 FOL3 ISA1 ISA2 ISC1 LAC1 LAG1 LIP1 MTD1 PAN5 PAN6 RQC2 SPE1
SPE2 SPE3 SPE4 URA2 YDC1 YML096W YPC1
